Organism: Homo sapiens
Source: DisGeNET, all sources
Class: Neoplastic Process

Score 0.1 to 0.3 (2):
- PRKAR1A (protein kinase cAMP-dependent type I regulatory subunit alpha)
- ARL6IP6 (ARF like GTPase 6 interacting protein 6)

Score below 0.1, mostly text-mined (15):
- GNAQ (G protein subunit alpha q)
- GNA11 (G protein subunit alpha 11)
- NRAS (NRAS proto-oncogene, GTPase)
- CCND1 (cyclin D1)
- BRAF (B-Raf proto-oncogene, serine/threonine kinase)
- PLCB4 (phospholipase C beta 4)
- RREB1 (ras responsive element binding protein 1)
- CYSLTR2 (cysteinyl leukotriene receptor 2)
- ALK (ALK receptor tyrosine kinase)
- CDKN2A (cyclin dependent kinase inhibitor 2A)
- EDN1 (endothelin 1)
- KIT (KIT proto-oncogene, receptor tyrosine kinase)
- MC1R (melanocortin 1 receptor)
- PCNA (proliferating cell nuclear antigen)
- H3P10 (H3 histone pseudogene 10)

Disease: Nevus, Blue
UMLS: C0206736
